Cardiofaciocutaneous syndrome
Homo sapiens, Enrichr library Rare Diseases GeneRIF ARCHS4 Predictions

Set type: genes associated with a disease
Resource: https://www.ncbi.nlm.nih.gov/gene/about-generif

Genes (200):
ABL1 ACIN1 ACTR2 ADAR ADD1 ADIPOR2 AFF4 AKT1 ANKRD52 AP2B1 AP3D1 APH1A APP ARF3 ARFGEF2 ARHGAP35 ARHGEF11 ARHGEF2 ATP1A1 ATRN ATXN2L ATXN7L3 BAG6 BAZ2A BLTP2
CANX CARM1 CCAR2 CDC42BPB CDC50A CHD4 CLTC CMTR1 CNOT1 CPSF7 DDB1 DDX17 DDX42 DHX38 DIAPH1 DNAJC5 DNM2 DYNC1H1 DYNLL2 EEF2 EIF3A EIF3B EIF4B EIF4G1 EIF4H
ERF ESYT2 ETF1 FAM120A FAM168A FAM168B FBXL19 FUBP3 GANAB GATAD2A GCN1 GLUD1 GLYR1 GNB1 GPR107 GSK3A GTF2IP4 GTF3C1 HDGF HDLBP HIRA HNRNPA3 HNRNPL HNRNPU HNRNPUL1
HNRNPUL2 HTT HUWE1 HYOU1 IGF2R ILRUN INCENP IPO7 ISY1-RAB43 KDM3B KDM5C KHSRP KPNB1 LARP1 LASP1 LMNB1 LMNB2 LRRC59 LSM14B MAFG MAP4K4 MCM3AP MFN2 MGAT4B MINK1
MLEC MOGS MPRIP MTOR MTPN MYH9 NACC1 NACC2 NELFB NEURL4 NFE2L1 NOMO1 NOP9 NUFIP2 NUP153 NUP205 OSBP PAFAH1B1 PANK3 PATL1 PBX2 PI4KA PICALM PKM PLCB3
PLCG1 POLR2A POM121 PPP1R9B PPP3R1 PRKACA PRPF19 PRPF8 PRRC2A PRRC2B PTBP1 PURB RAB35 RAD23B RALGAPB RCOR1 RNF169 SBF1 SCAF1 SEC16A SEC61A1 SENP3 SEPTIN9 SF1 SH3BP5L
SKI SLC39A7 SMARCD1 SMG5 SMG7 SNRNP200 SP1 SPTAN1 SREBF2 SRRM2 SSRP1 STK24 STRN STRN4 SUPT6H SZRD1 TAF15 TAOK2 TATDN2 TCF20 TM9SF3 TMEM63B TNPO2 TOMM20 TRAF7
TRAPPC10 TRIM28 TRIP12 TRRAP U2AF2 UBE2E1 UBE3C UBP1 UBQLN1 UBR4 UBTF UPF1 VARS1 WDR26 WDR82 WNK1 XPO1 XPOT YBX1 YWHAG ZC3H7B ZDHHC20 ZDHHC5 ZFP91 ZNF664
